PD061664
Homo sapiens, Probes & Drugs

Targets (6):
- ALOX15 (arachidonate 15-lipoxygenase): biochemical pActivity 4.5
- AMPC: biochemical pActivity 5.1
- FTL (ferritin light chain): biochemical pActivity 4.9
- MAPK1 (mitogen-activated protein kinase 1): biochemical pActivity 4.8
- MAPT (microtubule associated protein tau): biochemical pActivity 4.65
- TSHR (thyroid stimulating hormone receptor): biochemical pActivity 6.0
